Organism: Homo sapiens
Source: miEAA, miRWalk GO mature

microRNAs (31):
- hsa-miR-98-5p
- hsa-miR-192-5p
- hsa-miR-328-3p
- hsa-miR-200c-3p
- hsa-miR-215-5p
- hsa-miR-200a-3p
- hsa-miR-183-5p
- hsa-miR-17-5p
- hsa-miR-126-3p
- hsa-miR-1180-3p
- hsa-miR-133a-3p
- hsa-let-7b-5p
- hsa-miR-204-5p
- hsa-miR-25-3p
- hsa-miR-18a-5p
- hsa-miR-146a-5p
- hsa-miR-1256
- hsa-miR-155-5p
- hsa-miR-186-5p
- hsa-miR-335-5p
- hsa-miR-124-3p
- hsa-miR-17-3p
- hsa-miR-21-5p
- hsa-miR-615-3p
- hsa-miR-148b-3p
- hsa-miR-31-5p
- hsa-miR-584-5p
- hsa-miR-149-5p
- hsa-miR-221-3p
- hsa-miR-92a-3p
- hsa-miR-222-3p

microRNA set: GO0022614 membrane to membrane docking
